DG(18:2n6/0:0/20:5n3)
Homo sapiens, Harmonizome dataset HMDB Metabolites of Enzymes

Link: http://www.hmdb.ca/metabolites/HMDB56293
Set type: metabolite
Association: protein-metabolite associations by manual literature curation
Measurement: association by literature curation

Genes (108):
- AGK (acylglycerol kinase)
- AKAP13 (A-kinase anchoring protein 13)
- ARAF (A-Raf proto-oncogene, serine/threonine kinase)
- ARHGAP29 (Rho GTPase activating protein 29)
- ARHGAP45 (Rho GTPase activating protein 45)
- ARHGEF2 (Rho/Rac guanine nucleotide exchange factor 2)
- ARHGEF28 (Rho guanine nucleotide exchange factor 28)
- AWAT1 (acyl-CoA wax alcohol acyltransferase 1)
- AWAT2 (acyl-CoA wax alcohol acyltransferase 2)
- BRAF (B-Raf proto-oncogene, serine/threonine kinase)
- CDC42BPA (CDC42 binding protein kinase alpha)
- CDC42BPB (CDC42 binding protein kinase beta)
- CDC42BPG (CDC42 binding protein kinase gamma)
- CDIPT (CDP-diacylglycerol--inositol 3-phosphatidyltransferase)
- CDS1 (CDP-diacylglycerol synthase 1)
- CDS2 (CDP-diacylglycerol synthase 2)
- CEL (carboxyl ester lipase)
- CHPT1 (choline phosphotransferase 1)
- CIT (citron rho-interacting serine/threonine kinase)
- DAGLA (diacylglycerol lipase alpha)
- DAGLB (diacylglycerol lipase beta)
- DEF8 (differentially expressed in FDCP 8 homolog)
- DGAT1 (diacylglycerol O-acyltransferase 1)
- DGAT2 (diacylglycerol O-acyltransferase 2)
- DGAT2L6 (diacylglycerol O-acyltransferase 2 like 6)
- DGKA (diacylglycerol kinase alpha)
- DGKB (diacylglycerol kinase beta)
- DGKD (diacylglycerol kinase delta)
- DGKE (diacylglycerol kinase epsilon)
- DGKG (diacylglycerol kinase gamma)
- DGKH (diacylglycerol kinase eta)
- DGKI (diacylglycerol kinase iota)
- DGKK (diacylglycerol kinase kappa)
- DGKQ (diacylglycerol kinase theta)
- GAL3ST1 (galactose-3-O-sulfotransferase 1)
- GMIP (GEM interacting protein)
- KSR1 (kinase suppressor of ras 1)
- KSR2 (kinase suppressor of ras 2)
- LIPC (lipase C, hepatic type)
- LIPE (lipase E, hormone sensitive type)
- LIPF (lipase F, gastric type)
- LIPG (lipase G, endothelial type)
- LPL (lipoprotein lipase)
- MOGAT1 (monoacylglycerol O-acyltransferase 1)
- MOGAT2 (monoacylglycerol O-acyltransferase 2)
- MOGAT3 (monoacylglycerol O-acyltransferase 3)
- MYO9B (myosin IXB)
- PCYT1A (phosphate cytidylyltransferase 1A, choline)
- PGS1 (phosphatidylglycerophosphate synthase 1)
- PITPNM1 (phosphatidylinositol transfer protein membrane associated 1)
- PLCB1 (phospholipase C beta 1)
- PLCB2 (phospholipase C beta 2)
- PLCB3 (phospholipase C beta 3)
- PLCB4 (phospholipase C beta 4)
- PLCD1 (phospholipase C delta 1)
- PLCD3 (phospholipase C delta 3)
- PLCD4 (phospholipase C delta 4)
- PLCE1 (phospholipase C epsilon 1)
- PLCG1 (phospholipase C gamma 1)
- PLCG2 (phospholipase C gamma 2)
- PLCH1 (phospholipase C eta 1)
- PLCH2 (phospholipase C eta 2)
- PLCZ1 (phospholipase C zeta 1)
- PLEKHM1 (pleckstrin homology and RUN domain containing M1)
- PLEKHM3 (pleckstrin homology domain containing M3)
- PLPP1 (phospholipid phosphatase 1)
- PLPP2 (phospholipid phosphatase 2)
- PLPP3 (phospholipid phosphatase 3)
- PNLIP (pancreatic lipase)
- PNLIPRP1 (pancreatic lipase related protein 1)
- PNLIPRP2 (pancreatic lipase related protein 2 (gene/pseudogene))
- PNLIPRP3 (pancreatic lipase related protein 3)
- PNPLA2 (patatin like domain 2, triacylglycerol lipase)
- PNPLA3 (patatin like domain 3, 1-acylglycerol-3-phosphate O-acyltransferase)
- PNPLA4 (patatin like domain 4, phospholipase and triacylglycerol lipase)
- PRKCA (protein kinase C alpha)
- PRKCB (protein kinase C beta)
- PRKCD (protein kinase C delta)
- PRKCE (protein kinase C epsilon)
- PRKCG (protein kinase C gamma)
- PRKCH (protein kinase C eta)
- PRKCI (protein kinase C iota)
- PRKCQ (protein kinase C theta)
- PRKCZ (protein kinase C zeta)
- PRKD1 (protein kinase D1)
- PRKD2 (protein kinase D2)
- PRKD3 (protein kinase D3)
- RAF1 (Raf-1 proto-oncogene, serine/threonine kinase)
- RAPGEF2 (Rap guanine nucleotide exchange factor 2)
- RASGRP1 (RAS guanyl releasing protein 1)
- RASGRP2 (RAS guanyl releasing protein 2)
- RASGRP4 (RAS guanyl releasing protein 4)
- RASSF1 (Ras association domain family member 1)
- ROCK1 (Rho associated coiled-coil containing protein kinase 1)
- ROCK2 (Rho associated coiled-coil containing protein kinase 2)
- SGMS1 (sphingomyelin synthase 1)
- SGMS2 (sphingomyelin synthase 2)
- SLC27A1 (solute carrier family 27 member 1)
- STAC3 (SH3 and cysteine rich domain 3)
- TNS2 (tensin 2)
- TRPC3 (transient receptor potential cation channel subfamily C member 3)
- TRPC6 (transient receptor potential cation channel subfamily C member 6)
- TRPC7 (transient receptor potential cation channel subfamily C member 7)
- UNC13A (unc-13 homolog A)
- UNC13B (unc-13 homolog B)
- UNC13C (unc-13 homolog C)
- VAV2 (vav guanine nucleotide exchange factor 2)
- VAV3 (vav guanine nucleotide exchange factor 3)
